ABHD17B (Homo sapiens): relations recorded in curated interaction databases

ABHD17B interacts with A4GALT (IntAct/BioGRID) [PMID 26186194, 28514442, 33961781]; ADGRB1 (BioGRID) [PMID 33961781]; APLNR (IntAct/BioGRID) [PMID 28514442, 33961781]; AQP3 (BioGRID) [PMID 33961781]; AVPR2 (BioGRID) [PMID 33961781]; C5AR1 (BioGRID) [PMID 33961781]; C5AR2 (IntAct/BioGRID) [PMID 28514442, 33961781]; CD79B (IntAct/BioGRID) [PMID 28514442, 33961781]; CD80 (BioGRID) [PMID 33961781]; CMTM8 (BioGRID) [PMID 33961781]; CRLF2 (BioGRID) [PMID 33961781]; CXCR4 (BioGRID) [PMID 33961781]; DEFA1 (IntAct/BioGRID) [PMID 28514442, 33961781]; DEFA1B (IntAct/BioGRID) [PMID 28514442, 33961781]; DYNLT2B (IntAct/BioGRID) [PMID 28514442, 33961781]; DYNLT4 (BioGRID) [PMID 33961781]; EDN3 (BioGRID) [PMID 33961781]; FAF2 (BioGRID) [PMID 26186194]; FAM174A (IntAct/BioGRID) [PMID 28514442, 33961781]; FFAR1 (BioGRID) [PMID 33961781]; GLMP (IntAct/BioGRID) [PMID 28514442, 33961781]; GPR12 (BioGRID) [PMID 33961781]; GPR150 (BioGRID) [PMID 33961781]; GPR17 (BioGRID) [PMID 33961781]; GPR182 (BioGRID) [PMID 33961781].
ABHD17B interacts with GPR45 (BioGRID) [PMID 33961781]; GPR55 (BioGRID) [PMID 33961781]; GXYLT1 (BioGRID) [PMID 33961781]; HNF4A (BIND) [PMID 14988562]; LINC01565 (BioGRID) [PMID 33961781]; LIPK (BioGRID) [PMID 33961781]; LPCAT2 (BioGRID) [PMID 33961781]; MAS1 (IntAct/BioGRID) [PMID 28514442, 33961781]; MFSD4A (IntAct/BioGRID) [PMID 28514442, 33961781]; MICB (BioGRID) [PMID 33961781]; NPC1 (BioGRID) [PMID 33144569]; NPTX1 (BioGRID) [PMID 33961781]; NRBP1 (BioGRID) [PMID 33961781]; OPRL1 (BioGRID) [PMID 33961781]; OPRM1 (IntAct/BioGRID) [PMID 28514442, 33961781]; P2RY8 (BioGRID) [PMID 33961781]; PRG3 (IntAct/BioGRID) [PMID 28514442, 33961781]; PRSS21 (BioGRID) [PMID 33961781]; SFTA2 (IntAct/BioGRID) [PMID 28514442, 33961781]; SLC18A2 (BioGRID) [PMID 33961781]; SLC22A18 (BioGRID) [PMID 33961781]; SLC22A2 (BioGRID) [PMID 33961781]; SLC22A4 (BioGRID) [PMID 33961781]; SLC22A8 (BioGRID) [PMID 33961781]; SLC26A6 (BioGRID) [PMID 33961781].
ABHD17B interacts with SLC2A12 (IntAct/BioGRID) [PMID 28514442, 33961781]; SLC5A6 (BioGRID) [PMID 33961781]; SLCO4C1 (BioGRID) [PMID 33961781]; SV2C (IntAct/BioGRID) [PMID 28514442, 33961781]; TACR3 (BioGRID) [PMID 33961781]; TMEM192 (BioGRID) [PMID 33545068]; TMPRSS11B (IntAct/BioGRID) [PMID 28514442, 33961781]; TOR1AIP2 (IntAct/BioGRID) [PMID 28514442, 33961781]; TRIM16L (IntAct/BioGRID) [PMID 28514442, 33961781]; UPK2 (BioGRID) [PMID 33961781].